arterial endothelial cell differentiation
Mus musculus, Gene Ontology annotations

The process in which a relatively unspecialized endothelial cell acquires specialized features of an arterial endothelial cell, a thin flattened cell that lines the inside surfaces of arteries.

Identifier: GO:0060842
Parent terms: is a blood vessel endothelial cell differentiation
Child terms with annotated genes: arterial endothelial cell fate commitment (2)
Aspect: biological process
Evidence codes: IGI genetic interaction; IMP mutant phenotype

Genes annotated directly (4):
- Hey1 (hairy/enhancer-of-split related with YRPW motif 1): involved in, IGI with Hey2 PMID:15107403
- Hey2 (hairy/enhancer-of-split related with YRPW motif 2): involved in, IGI with UniProtKB:Q9WV93 PMID:15107403
- Notch1 (notch 1): involved in, IMP PMID:15107403
- Tmem100 (transmembrane protein 100): acts upstream of or within, IMP PMID:22783020

Further genes annotated to more specific terms (2):
- Dll1 (delta like canonical Notch ligand 1)
- Rbpj (recombination signal binding protein for immunoglobulin kappa J region)
